Organism: Saccharomyces cerevisiae S288C
Source: Saccharomyces Genome Database phenotype annotations

Genes whose perturbation gives this phenotype (1):
- PYP1 (putative phosphoric monoester hydrolase): null, classical genetics, minimal medium with 2% sorbitol PMID:30240188

Phenotype: chemical compound accumulation: increased (D-glucitol 6-phosphate)
Parent terms: is a chemical compound accumulation: increased
